Transcription factor: RFX4 (regulatory factor X4)
Species: Homo sapiens
Database: ChEA3, Enrichr query co-occurrence library
Content: the 300 genes that most often appear with the factor in gene lists submitted for enrichment analysis

Co-occurring genes (297):
SOX9, NTRK2, ID4, LRIG1, PAX6, CACNA1A, PXDN, SLC1A2, LPAR1, LHX2, SOX2, GJA1, NPAS3, EDNRB, BMP7, ASCL1, MEIS2, NFIA, CHD6, POU3F2, ZIC1, PTPRZ1, SOX11, NCOA3, NR2E1,
DTNA, CELSR1, FZD9, NRXN1, CADPS2, ADGRV1, TTYH1, FGFR2, ZFP36L1, EGR1, NPPC, ID3, PRRX1, LHFPL3, EBF1, PTP4A3, SLC1A3, EMX2, RBFOX1, SOX5, ESRRG, NR2F1, FGFR3, GPM6A, SLC4A4,
PLPP3, CDH4, GLI3, FAM107A, SALL1, SOX6, SALL3, PCDH8, MAFB, MRTFA, NR2F2, GLI2, SOX21, PRDM16, EGR2, RXRG, GRIK3, GAP43, CDH19, NFIB, TEAD1, TIMP3, RORA, AQP4, S1PR1,
BMPR1B, MEIS1, PLPPR3, SORCS2, CRMP1, HOOK2, NCAN, GFAP, IGFBP5, ANKS1B, GLIS3, ANK1, ZBTB16, TRIM9, FGFR1, CUX2, SOX1, TENM4, OPCML, TCF7L2, CNTN1, RGMA, NCALD, TRPS1, HES5,
CNTNAP2, RYR3, NR4A2, FABP7, LIFR, PALLD, NRN1, CCN2, SLC6A2, PAX3, BHLHE40, DLEC1, HOOK1, CADM1, LIX1, ADCYAP1R1, MEGF10, ONECUT2, CXCR4, EGFR, NTN1, OLIG1, SPON1, EFNA2, SERPINB8,
SYT1, RGS20, PDGFRA, PIPOX, FADS1, MN1, TGFB2, INSM1, PROX1, PTN, NAV2, NEFM, PTPRN2, ILDR2, VIM, EPHB1, CTNND2, DLGAP1, DCC, NMNAT2, HHAT, SGK1, PTCH1, ATP2B4, DACH1,
SASH1, VCAN, GFRA1, DDR2, NELL2, EPHA4, ATP1A2, ABCA1, AURKB, GRIA2, CTNNA2, FOS, AHNAK, ELAVL2, RTN1, NCKAP5, DCLK1, TCF7L1, ANK3, GATD3, EPAS1, PREX2, HEY1, BCAN, RELN,
DLGAP2, NPTX2, MLF2, PCDH17, NFIX, NRCAM, CDKN1A, ADGRG1, DDIT4, BCL11A, GAS7, DDAH1, LEF1, TOX, KLF4, PDE10A, POU3F3, ZEB2, MECOM, DPYSL5, JAM2, TRIL, NPAS2, NEBL, GAD2,
PCSK2, GPRC5B, KIRREL3, OTX2, BDNF, TGFBR3, LGALSL, KLF15, OLIG2, MPP2, FOXJ1, GRID1, DLL1, POU3F1, DAB1, PKNOX2, EBF2, PDPK1, INHBB, NEUROD1, GABRB3, NTM, DPYSL2, DGKB, ARHGEF26,
BACH2, ZFHX4, TMEM47, SEMA5B, LGALS12, DUSP6, NRXN3, ITGB8, RARB, BCL6, KCNJ10, OLFM1, SLC7A11, LMO3, PCDHB16, MYO10, TAGLN3, SORBS1, CNTN2, SLC16A9, FOXG1, ELOVL2, EFNA5, SEMA6A, TNS1,
GABBR2, TNFRSF19, GAD1, CCND1, ESR1, MSX1, EBF3, NCAM1, MYT1L, ATP1B2, ZIC2, PARD3B, TNC, DHRS3, HOPX, S100G, SRGAP3, TAC1, ZFHX3, PLXNC1, ADGRL3, FMN2, PAX7, NTRK3, FAT1,
FAM181B, OTX1, PCDH10, CCN1, NFIC, FOXO1, CDH2, SGK3, SEMA6D, CREB5, RYR2, ROBO1, CCND2, DDC, ABAT, SORCS3, TOX3, EPHA7, SLC6A1, NRG1, ID2, CELF4
